saturated monocarboxylic acid metabolic process
Homo sapiens, Gene Ontology annotations

The chemical reactions and pathways involving saturated monocarboxylic acids, any organic acid containing one carboxyl (COOH) group or anion (COO-) and fully saturated C-C bonds.

Identifier: GO:0032788
Synonyms: saturated monocarboxylate metabolic process; saturated monocarboxylic acid metabolism
Parent terms: is a carboxylic acid metabolic process
Aspect: biological process
Evidence codes: IDA direct assay

Genes annotated directly (1):
- ACOT4 (acyl-CoA thioesterase 4): involved in, IDA PMID:16940157
